Curated Gene Ontology annotations of one organism
Evidence codes: IDA direct assay

polysaccharide binding (molecular function, GO:0030247)
- P86041 (Scytovirin): enables, IDA PMID:17269926

Organism: Scytonema varium
